# ovary adenocarcinoma

Organism: Homo sapiens
Source: Rat Genome Database disease ontology annotations
Further genes annotated only to more specific terms: 11714
Evidence codes: IEP expression pattern

An ovarian carcinoma that derives from epithelial cells of glandular origin.

Genes annotated directly (3):
- CCND3 (cyclin D3): disease progression, IEP PMID:17885491
- CYP24A1 (cytochrome P450 family 24 subfamily A member 1): IEP PMID:16180015
- PRAME (PRAME nuclear receptor transcriptional regulator): severity, IEP PMID:18709641

Identifier: DOID:3713
Synonyms: adenocarcinoma of the ovary; ovarian adenoacanthoma; ovarian adenocarcinoma
Parent terms: is a adenocarcinoma; is a ovarian carcinoma
Child terms with annotated genes: ovarian cystadenocarcinoma (11715); ovarian mucinous adenocarcinoma (2); ovary serous adenocarcinoma (11715)
